Organism: Bos taurus
Source: Gene Ontology annotations
Aspect: biological process
Evidence codes: IBA biological aspect of ancestor; IEA electronic annotation; ISS sequence or structural similarity

Genes annotated directly (3):
- DCDC2 (doublecortin domain containing 2): involved in, IBA
- ODF2 (outer dense fiber of sperm tails 2): involved in, IBA
- SYNE2 (spectrin repeat containing nuclear envelope protein 2): involved in, IBA

Genes annotated directly: involved in, IEA (5):
MAPK15, IFT140, CNTROB, RABEP2, IFT88

Genes annotated directly: involved in, ISS (6):
ARF4, ATG5, CYLD, DYNC2LI1, ODAD3, RAB11A

Genes annotated directly: involved in, ISS; IEA (4):
RAB11B MCIDAS ATG3 IFT20

Further genes annotated to more specific terms (35):
- LPAR1 (lysophosphatidic acid receptor 1)
- CCP110 (centriolar coiled-coil protein 110)
- SEPTIN9 (septin 9)
- SAXO1 (stabilizer of axonemal microtubules 1)
- WRAP73 (WD repeat containing, antisense to TP73)
- TESK1 (testis associated actin remodelling kinase 1)
- CEP135 (centrosomal protein 135)
- TRIM32 (tripartite motif containing 32)
- ODF2L (outer dense fiber of sperm tails 2 like)
- CDK10 (cyclin dependent kinase 10)
- LUZP1 (leucine zipper protein 1)
- CROCC (ciliary rootlet coiled-coil, rootletin)
- GDI2 (GDP dissociation inhibitor 2)
- ARHGAP35 (Rho GTPase activating protein 35)
- LIMK2 (LIM domain kinase 2)
- ENTR1 (endosome associated trafficking regulator 1)
- MPHOSPH9 (M-phase phosphoprotein 9)
- MARCHF7 (membrane associated ring-CH-type finger 7)
- AKT1 (AKT serine/threonine kinase 1)
- CCDC88A (coiled-coil domain containing 88A)
- KCTD17 (potassium channel tetramerization domain containing 17)
- TAPT1 (transmembrane anterior posterior transformation 1)
- CUL3 (cullin 3)
- TMEM216 (transmembrane protein 216)
- WDR44 (WD repeat domain 44)
- KCTD10 (potassium channel tetramerization domain containing 10)
- LIMA1 (LIM domain and actin binding 1)
- ZMYND10 (zinc finger MYND-type containing 10)
- PPP1R35 (protein phosphatase 1 regulatory subunit 35)
- RABL3 (RAB, member of RAS oncogene family like 3)
- YAP1 (Yes1 associated transcriptional regulator)
- GSK3B (glycogen synthase kinase 3 beta)
- FUZ (fuzzy planar cell polarity protein)
- SEPTIN7 (septin 7)
- CEP120 (centrosomal protein 120)

GO term: regulation of cilium assembly
Any process that modulates the frequency, rate or extent of cilium assembly.
Identifier: GO:1902017
Synonyms: regulation of ciliogenesis
Parent terms: is a regulation of plasma membrane bounded cell projection assembly; is a regulation of organelle assembly
Regulates: regulates cilium assembly
Child terms with annotated genes: positive regulation of cilium assembly (23); negative regulation of cilium assembly (15); regulation of non-motile cilium assembly (4); regulation of motile cilium assembly (1)
